Organism: Homo sapiens
Source: miEAA, NPInter mature

microRNAs (2):
hsa-miR-106a-3p, hsa-miR-147b-3p

microRNA set: RP11-244O19.1
